Organism: Danio rerio
Source: FishEnrichr library GO Cellular Component 2018
Set type: genes annotated to a Gene Ontology cellular component

Genes (53):
fam76b, ppih, srsf2a, rnf2, srsf4, mettl3, blm, zgc:77262, srsf1b, srsf2b, srsf6b, u2af2a, srsf3a, ppp1r8b, tdp2b, daxx, srsf5b, setx, srsf10b, nudt21, chfr, lrch4, tut1, srsf1a, alkbh5,
LOC101887157, msantd1, u2af2b, rbm19, lsg1, srsf9, n4bp1, uspl1, sart3, smn1, srsf7b, srsf10a, zc3h14, srsf3b, ppp1r8a, cpsf6, glyr1, arih1, rbm4.1, si:dkey-17o15, toe1, smu1a, srsf7a, fbl, trip12,
klhl20, wtap, snapc2

Gene list: nuclear body (GO:0016604)
